vacuolar part
Homo sapiens, Harmonizome dataset COMPARTMENTS Text-mining Protein Localization Evidence Scores

Any constituent part of a vacuole, a closed structure, found only in eukaryotic cells, that is completely surrounded by unit membrane and contains liquid material. (Gene Ontology, GO_0044437)

Set type: cellular component
Association: protein-cellular component associations from automated text-mining of biomedical literature
Measurement: association by text-mining

Genes (528):
LAMP1, LAMP2, DNAH8, ACP3, PPA1, CTSD, CTSS, ATP12A, ATP4A, GUSB, CTSB, NLRX1, ACP2, ATP11A, SLC17A5, MGAM, WIPI1, CTNS, ATG5, CLN3, ACR, CD63, GLB1, HGSNAT, ATG3,
APOL1, TMEM192, SCARB2, CTSL, ATG4B, VMP1, GABARAP, ATP6V0A1, PIK3C3, BECN1, ATG16L1, M6PR, MTOR, CCDC85B, VPS39, GBA1, NPC1, MCOLN1, FTH1, TFEB, PCK2, PCK1, VPS16, LMBRD1, NSF,
EEA1, ALPG, ATG12, ALPL, ALPP, RILP, VTI1B, CAT, SIDT2, VPS8, VPS18, SMPD1, CD164, CTSA, FTL, MAP4, ATG7, TBC1D14, VIPAS39, SQSTM1, GLMP, ULK1, CASP3, ZFYVE1, GSR,
VPS41, ATP13A2, HSPA4, IRGM, VPS11, MAP1LC3B, ZPBP, MAPT, ABCC3, HSPA1B, STX17, BAX, NAGA, IGF2R, PGRMC1, MAP2, CCZ1B, CCZ1, RRAGC, ENTPD4, VAMP8, VPS33A, HSPA8, DECR1, CALCOCO2,
EGOT, NEU2, DOLPP1, FIG4, ASAH1, TPCN1, YKT6, HEXD, SLC66A1, COL18A1, TP53INP2, ACRV1, GAA, FAM220A, VPS33B, ACRBP, MAP1LC3C, TFRC, IGSF9, GABARAPL2, ABCB9, ATG4A, LYZ, VAMP7, ENGASE,
PFKM, PIKFYVE, HSPA1A, ATP6V0A2, NBR1, FYCO1, ZBTB25, CAGE1, GSTA3, GSTA2, GSTA4, NPC2, RB1CC1, GSTA1, WIPI2, GM2A, SOS1, PLA2G1B, NAPA, MSH6, LAMP3, UBR7, MFSD8, SBF2, PRF1,
SCAMP3, GPR137B, A4GALT, GIPC1, LAMP5, NEU3, ATP6V0C, TPCN2, AP3B1, ALB, PLEKHM2, TP53, SOD2, MRPS7, HPR, UGP2, DNASE2, ATG14, RAB32, SLC11A1, SLC28A3, ATP6V1G1, ITGA2, TP53INP1, SPACA4,
CYB561A3, EDA, NDUFAB1, TCIRG1, ATP6V0B, ZAN, RRAGD, LMBR1L, CARD17P, PACS2, SLC29A3, TPP1, FHIP1B, TPK1, CYTH1, CALM2, CALM3, CALM1, ACHE, ERH, VAC14, FBP1, SOS2, GPX5, STX7,
GPX4, NEDD4L, MAP1LC3A, MAN2B1, GPX1, PSMD8, MT2A, CD4, AP3B2, HOOK1, LYST, GSTM2, SCP2, SYTL1, CYP2E1, ALDOC, ALDOB, HGS, SPACA3, TFDP1, VPS45, INS, ANXA5, USE1, TF,
NEU1, LAMTOR3, P4HTM, NT5E, ATP6V0A4, SYT7, SMPX, TPD52, SLC15A4, BAG3, HPS1, CTSE, TCTA, RUNDC3A, KIF25, MGAT2, ATG4C, LGALS8, MLST8, BAG1, SCGB1D1, RHEB, CDC42EP4, NSDHL, MPO,
IDUA, LCN8, ARL6IP5, SLC29A1, CASP8, PKLR, DNAH3, TBC1D5, RNF19B, PISD, SLC11A2, CDC16, ELANE, SVIP, MT3, SNX1, MTMR2, RAB34, SLC6A16, HSPB8, CTSG, CLEC16A, RPL28, MTM1, SLC6A9,
TNFSF10, MTMR3, UVRAG, CASP9, AKT1, LALBA, PKM, LAMTOR1, GAPDH, PIK3R4, UBA3, NEDD4, AGBL4, MEAF6, SLC6A13, SLC41A1, CTSC, SKAP2, ATP5MC2, AADACL3, ATP5MC1, CPNE1, SLC29A2, G6PD, SLC15A3,
CLN5, SLC6A12, HOOK2, ATG4D, MYO1E, APEH, RPTOR, ZC3HC1, HSPBP1, MYO1C, SLC38A2, MDH1, RNPEP, SLC29A4, ABCC10, CRISP2, NVL, BCHE, KRT83, SLC6A14, SLC26A2, NTPCR, HAND2, NET1, STK16,
LAMTOR2, SLC6A18, MAP4K3, PLS1, BBS2, INTS1, NDFIP1, NEU4, GFER, TSG101, RNASE1, ZFYVE26, RER1, AKAP5, SEH1L, AZU1, PLD1, TUBA1A, FBN2, SNORA29, PDHB, TUBB2A, SH2D3A, MBTPS1, CD68,
AMT, SEC13, FCGRT, GPR143, WNT10A, TUBB, PRKN, NCSTN, CD1B, VPS28, STOM, SPAM1, SYT3, SRGN, DYSF, BPI, FLOT1, ESD, PLD2, MRPL58, HSPD1, SNX4, CEL, PSIP1, MYO1B,
PRKD3, PLEKHF1, CXCL9, DAPK1, MALT1, ADAM2, PLAUR, TYR, RAB27A, MYO1A, GGA2, DPP7, BNIP1, ZPBP2, EPCAM, KPNA1, SLC6A20, SH3GLB1, SLC6A17, RNF6, PPP3R2, HLA-E, ATG10, CHMP3, CCL3,
ZP3, SLC6A15, CXCL10, CHMP6, UBA52, SLC6A11, SLC6A5, RPL18, CR1, SYNPO2, SLC6A8, PPOX, AQP8, NEGR1, ZP2, APOBEC3A, TPM3, SYCN, POLR3GL, RAPGEF1, AGK, VAMP2, CHMP2A, PAH, CHMP4B,
PI3, SORD, GABARAPL1, VAMP3, PRKD1, BNIP2, EIF4EBP1, PRRC2A, DHRS9, OFD1, CHMP4A, HPGDS, OSBP, PLA2G5, SLC6A3, SYT1, PLEK, PFN4, LMAN1, GYG1, ARF6, SLC6A19, UGCG, NUPR1, RALB,
PFN2, VPS29, PFN1, PAPSS1, SLC2A5, SMR3B, MAP1A, TOM1, CAMKK2, SLC6A6, SNCA, PRDX5, STAG2, NOTCH1, ITGAM, SNAP25, SNAPIN, VCP, DAP, TG, YBX3, FADD, ARL8B, CTSH, SH2D3C,
LOX, SLC25A6, PGPEP1, PRDX6, ASS1, CIDEB, LRP2, OPTN, PRTN3, SPHK2, ARL5B, PPT1, AQP7, INPP5E, SIAE, HPS6, CSN1S1, RHOA, SLC49A4, CDSN, SELP, BDP1, TM4SF5, BLOC1S6, OMG,
GH2, MAPRE1, MRS2, NAGLU, KIR2DL3, MGAT4C, CTRB1, SEC61A1, LAPTM5, ATP8A1, AQP1, GLG1, PAOX, ALDOA, G6PC1, CYB5R3, IDH1, NTRK1, PRDX2, MIR31, KCNMA1, HSP90AA1, ATP5MC3, RRAGB, MYL1,
CYP20A1, TP63, ABCA1
